TG(18:3(9Z,12Z,15Z)/22:1(13Z)/18:4(6Z,9Z,12Z,15Z))
Homo sapiens, Harmonizome dataset HMDB Metabolites of Enzymes

Link: http://www.hmdb.ca/metabolites/HMDB55240
Set type: metabolite
Association: protein-metabolite associations by manual literature curation
Measurement: association by literature curation

Genes (34):
CETP, APOB, CPT1B, APOA4, CD36, MOGAT3, LIPA, PNLIPRP2, MOGAT2, APOE, PLB1, SLC27A1, MOGAT1, APOC3, APOA5, PNLIPRP1, DGAT2, DGAT1, MGLL, LIPE, LIPG, PNLIP, PNPLA3, PNPLA4, MTTP,
LPL, P4HB, CEL, CES1, APOA1, CPT2, CPT1A, LIPC, LIPF
